Gene set: stem cell fate commitment (GO:0048865)
Species: Danio rerio
Database: FishEnrichr library GO Biological Process GeneRIF
Set type: genes linked to the term through PubMed papers that mention both

Genes (10):
- dld (deltaD)
- etsrp (ETS1-related protein)
- gata5 (GATA binding protein 5)
- gata6 (GATA binding protein 6)
- hdac1 (histone deacetylase 1)
- notch1a (notch receptor 1a)
- shha (sonic hedgehog signaling molecule a)
- tal1 (T-cell acute lymphocytic leukemia 1)
- tbx16 (T-box transcription factor 16)
- tmem88a (transmembrane protein 88 a)
